Organism: Homo sapiens
Source: Enrichr library GO Molecular Function 2026
Set type: genes annotated to a Gene Ontology molecular function
Resource: http://www.geneontology.org/

Genes (15):
DXO, CPSF3, XRN1, DCP2, PLD4, DCLRE1A, XRN2, DCLRE1C, FEN1, TRIR, DCLRE1B, EXOG, EXO1, FAN1, PLD3

Gene list: 5'-3' Exonuclease Activity (GO:0008409)
